GO term: nuclear matrix
Species: Sus scrofa
Database: Gene Ontology annotations
Description: A dynamic, proteinaceous framework within the nucleus of eukaryotic cells, composed of proteins and RNA, that provides structural support for chromatin organization, gene regulation, and nuclear processes.
Identifier: GO:0016363
Synonyms: nucleoskeleton
Parent terms: is a cellular anatomical structure; part of nuclear lumen
Aspect: cellular component
Evidence codes: IBA biological aspect of ancestor; IEA electronic annotation; ISS sequence or structural similarity

Genes annotated directly (5):
- CFL1 (cofilin 1): located in, ISS; IEA
- AKAP8L (A-kinase anchoring protein 8 like): is active in, IBA | located in, IEA
- LMNA (lamin A/C): located in, IEA; ISS
- AKAP8 (A-kinase anchoring protein 8): is active in, IBA | located in, IEA
- VIM (vimentin): located in, ISS; IEA

Genes annotated directly: located in, IEA (61):
- MBD1 (methyl-CpG binding domain protein 1)
- GMCL1 (germ cell-less 1, spermatogenesis associated)
- ZNF703 (zinc finger protein 703)
- NONO (non-POU domain containing octamer binding)
- SRPK1 (SRSF protein kinase 1)
- NCOR2 (nuclear receptor corepressor 2)
- FIGN (fidgetin, microtubule severing factor)
- ERCC8 (ERCC excision repair 8, CSA ubiquitin ligase complex subunit)
- THOC1 (THO complex subunit 1)
- PHF5A (PHD finger protein 5A)
- CLIC4 (chloride intracellular channel 4)
- PAXIP1 (PAX interacting protein 1)
- SPARC (secreted protein acidic and cysteine rich)
- PIAS4 (protein inhibitor of activated STAT 4)
- CFL2 (cofilin 2)
- CAD (carbamoyl-phosphate synthetase 2, aspartate transcarbamylase, and dihydroorotase)
- MAEA (macrophage erythroblast attacher, E3 ubiquitin ligase)
- ATN1 (atrophin 1)
- UHRF1 (ubiquitin like with PHD and ring finger domains 1)
- STAG1 (STAG1 cohesin complex component)
- NUFIP1 (nuclear FMR1 interacting protein 1)
- DNMT3A (DNA methyltransferase 3 alpha)
- LOC102165761 (heterogeneous nuclear ribonucleoprotein U)
- MEN1 (menin 1)
- A0A5G2RD63
- ANP32A (acidic nuclear phosphoprotein 32 family member A)
- SNW1 (SNW domain containing 1)
- TEP1 (telomerase associated protein 1)
- KRT8 (keratin 8)
- AHCTF1 (AT-hook containing transcription factor 1)
- PSPC1 (paraspeckle component 1)
- LMNB1 (lamin B1)
- PML (PML nuclear body scaffold)
- NUMA1 (nuclear mitotic apparatus protein 1)
- TENM1 (teneurin transmembrane protein 1)
- HAT1 (histone acetyltransferase 1)
- SMC3 (structural maintenance of chromosomes 3)
- DCAF7 (DDB1 and CUL4 associated factor 7)
- HLCS (holocarboxylase synthetase)
- MATR3 (matrin 3)
- GHRHR (growth hormone releasing hormone receptor)
- RAD21 (RAD21 cohesin complex component)
- CENPF (centromere protein F)
- BLM (BLM RecQ like helicase)
- I3LTP2
- SFPQ (splicing factor proline and glutamine rich)
- PRPF40A (pre-mRNA processing factor 40 homolog A)
- PSMA6 (proteasome 20S subunit alpha 6)
- SATB1 (SATB homeobox 1)
- ZNF326 (zinc finger protein 326)
- SPTBN4 (spectrin beta, non-erythrocytic 4)
- DGKQ (diacylglycerol kinase theta)
- TGFB1I1 (transforming growth factor beta 1 induced transcript 1)
- MORC2 (MORC family CW-type zinc finger 2)
- SMC1A (structural maintenance of chromosomes 1A)
- KIN (Kin17 DNA and RNA binding protein)
- ATXN1 (ataxin 1)
- GFI1 (growth factor independent 1 transcriptional repressor)
- ALOX5 (arachidonate 5-lipoxygenase)
- RUVBL2 (RuvB like AAA ATPase 2)
- CHMP1A (charged multivesicular body protein 1A)
